GO term: negative regulation of RNA catabolic process
Species: Xenopus tropicalis
Database: Gene Ontology annotations
Description: Any process that stops, prevents or reduces the frequency, rate or extent of RNA catabolic process.
Identifier: GO:1902369
Synonyms: down regulation of RNA breakdown; down regulation of RNA catabolic process; down regulation of RNA catabolism; down regulation of RNA degradation; down-regulation of RNA breakdown; down-regulation of RNA catabolic process
Parent terms: is a negative regulation of catabolic process; is a negative regulation of RNA metabolic process
Regulates: negatively regulates RNA catabolic process
Child terms with annotated genes: negative regulation of mitochondrial RNA catabolic process (1); RNA stabilization (25); negative regulation of tRNA catabolic process (1); negative regulation of mRNA catabolic process (24); negative regulation of miRNA catabolic process (1)
Aspect: biological process
Evidence codes: IBA biological aspect of ancestor

Genes annotated directly (1):
- nrde2 (NRDE-2, necessary for RNA interference, domain containing): involved in, IBA

Further genes annotated to more specific terms (29):
- cirbp (cold inducible RNA binding protein)
- csde1 (cold shock domain containing E1)
- dazl (deleted in azoospermia-like)
- dnd1 (DND microRNA-mediated repression inhibitor 1)
- elavl1 (ELAV like RNA binding protein 1)
- elavl4 (ELAV like neuron-specific RNA binding protein 4)
- igf2bp3 (insulin like growth factor 2 mRNA binding protein 3)
- larp1 (La ribonucleoprotein domain family member 1)
- larp1b (La ribonucleoprotein domain family member 1B)
- LOC100488959 (meiosis-specific coiled-coil domain-containing protein MEIOC)
- LOC100496184
- lrpprc (leucine rich pentatricopeptide repeat containing)
- meioc.2 (meiosis-specific coiled-coil domain-containing protein MEIOC gene 2)
- naf1 (nuclear assembly factor 1 ribonucleoprotein)
- nbas (NBAS subunit of NRZ tethering complex)
- nsun2 (NOP2/Sun RNA methyltransferase 2)
- nucleolin (nucleolin multifunctional protein)
- pabpc1 (poly(A) binding protein, cytoplasmic 1)
- pabpc1l (poly(A) binding protein, cytoplasmic 1-like)
- pabpc4 (poly(A) binding protein cytoplasmic 4)
- rbm24 (RNA binding motif protein 24)
- syncrip (synaptotagmin binding cytoplasmic RNA interacting protein)
- tent2 (terminal nucleotidyltransferase 2)
- tent4b (terminal nucleotidyltransferase 4B)
- tent5b (terminal nucleotidyltransferase 5B)
- tent5c (terminal nucleotidyltransferase 5C)
- tent5d (terminal nucleotidyltransferase 5D)
- trmt9bl (tRNA methyltransferase 9B like)
- zcchc17 (zinc finger CCHC-type containing 17)
